GO term: regulation of lysine biosynthetic process via aminoadipic acid
Species: Saccharomyces cerevisiae S288C
Database: Gene Ontology annotations
Description: Any process that modulates the frequency, rate or extent of lysine biosynthetic process via aminoadipic acid.
Identifier: GO:1902986
Synonyms: regulation of lysine anabolism via aminoadipic acid; regulation of lysine biosynthesis, aminoadipic acid pathway; regulation of lysine biosynthesis, aminoadipic pathway; regulation of lysine biosynthetic process, aminoadipic acid pathway; regulation of lysine biosynthetic process, aminoadipic pathway; regulation of lysine formation via aminoadipic acid
Parent terms: is a regulation of small molecule metabolic process; is a regulation of amino acid biosynthetic process
Regulates: regulates L-lysine biosynthetic process
Child terms with annotated genes: positive regulation of lysine biosynthetic process via alpha-aminoadipate and saccharopine (1)
Aspect: biological process
Evidence codes: IMP mutant phenotype

Genes annotated directly (1):
- PLS1 (Pls1p): acts upstream of or within, IMP (occurs in peroxisomal matrix) PMID:35563734

Further genes annotated to more specific terms (1):
LYS14
